centrosome biogenesis variant WBPhenotype:0001903
Caenorhabditis elegans, WormEnrichr library RNAi Phenotypes WormBase 2018

Set type: genes associated with a phenotype

Genes (11):
sur-6, sas-4, cyk-3, paa-1, rpt-4, let-92, sel-10, cul-1, lin-23, skr-1, air-1
